Generalized obesity
Homo sapiens, DisGeNET, all sources

UMLS: C0342942
Class: Disease or Syndrome

Score below 0.1, mostly text-mined (6):
LMNA, MCL1, SHBG, TTC4, SELENBP1, CCHCR1
